# ERCC4-ERCC1 complex

Organism: Mus musculus
Source: Gene Ontology annotations
Aspect: cellular component
Evidence codes: IBA biological aspect of ancestor; IDA direct assay; IEA electronic annotation; ISO sequence orthology; ISS sequence or structural similarity

A heterodimeric nucleotide-excision repair complex that has endonuclease activity specific for bubble structures characteristic of certain DNA lesions. The subunits are known as XPF/ERCC4 and ERCC1 in mammals, and Rad1p and Rad10p in S. cerevisiae.

Genes annotated directly (5):
- Ercc1 (excision repair cross-complementing rodent repair deficiency, complementation group 1): part of, IBA; IEA; ISO
- Ercc4 (excision repair cross-complementing rodent repair deficiency, complementation group 4): part of, ISS; IEA; ISO
- Slx4 (SLX4 structure-specific endonuclease subunit): colocalizes with, IEA; ISO
- Xrcc1 (X-ray repair complementing 1): part of, IDA PMID:14690602
- Xrcc4 (X-ray repair complementing 4): part of, IDA PMID:14690602

Identifier: GO:0070522
Synonyms: Rad1-Rad10 complex; XPF-ERCC1 complex
Parent terms: is a nucleotide-excision repair complex
